Organism: Drosophila melanogaster
Source: Alliance of Genome Resources curated wild-type expression

Genes expressed here (4):
- Lnk (Lnk): (adult stage, RT-PCR) PMID:20417156
- unc-45 (uncoordinated 45): (adult stage, immunohistochemistry) PMID:21285246
- Act57B (Actin 57B): (adult stage, RNA in situ) PMID:21237266
- dsx (doublesex): (adult stage, in situ reporter) PMID:20454565

Further genes annotated to more specific terms (52):
ago, ap, bon, cact, CaMKII, caps, CG6867, Con, Csp, dl, dpp, drl, Drl-2, eve, fray, gsb-n, htl, Ip6k, kn, ko, Kr, l(3)H94, lms, Mp20, mspo,
mtSSB, nau, Nep4, NetA, NetB, nSyb, NT1, org-1, Pax, Poxm, Ptx1, rost, sd, shakB, side-IV, side-VI, slou, spz, spz5, Sulf1, Ten-m, tey, Tl, TyrRII, vg,
Wnt4, Wnt5

Structure: hypodermal muscle cell of A1-7
Any muscle cell (FBbt:00005074) that is part of some hypodermal muscle of A1-7 (FBbt:00059150).
Identifier: FBbt:00110299
Synonyms: body wall muscle cell
Parent terms: is a hypodermal muscle cell of larval abdomen; part of hypodermal muscle of A1-7
Child terms with annotated genes: A1-7 acute muscle cell (21); A1-7 longitudinal muscle cell (29); A1-7 oblique muscle cell (17); A1-7 transverse muscle cell (24); hypodermal muscle cell of larval abdominal 1 (9); hypodermal muscle cell of larval abdominal 2 (10); hypodermal muscle cell of larval abdominal 3 (1); hypodermal muscle cell of larval abdominal 7 (10); SN innervated muscle cell of A1-7 (26); ISN innervated muscle cell of A1-7 (35); TN innervated muscle cell of A1-7 (4)
